# mating cassette duplication

Organism: Schizosaccharomyces pombe
Source: PomBase single-locus phenotype annotations

A cell phenotype in which one or more of the mating cassettes is duplicated.

Genes whose perturbation gives this phenotype (2):
- msh3 (DNA mismatch repair protein): swi4-1 (unknown, Not assayed or wild type, gel electrophoresis) PMID:2076550; msh3delta (deletion, gel electrophoresis) PMID:1317550
- msh2 (DNA mismatch repair protein): swi8- (unknown, Not assayed or wild type, gel electrophoresis) PMID:7851760

Identifier: FYPO:0001822
Parent terms: is a abnormal chromosome organization
